# PSB-10

Organism: Homo sapiens
Source: Probes & Drugs

Targets (7):
- ADORA3 (adenosine A3 receptor): antagonist; biochemical pActivity 9.36; cellular pActivity 8.4
- HPGD (15-hydroxyprostaglandin dehydrogenase): biochemical pActivity 4.9
- ADORA1 (adenosine A1 receptor): antagonist; biochemical pActivity 5.77
- ADORA2B (adenosine A2b receptor): antagonist; biochemical pActivity 4.52
- ADORA2A (adenosine A2a receptor): antagonist; biochemical pActivity 5.57
- ALDH1A1 (aldehyde dehydrogenase 1 family member A1): biochemical pActivity 4.6
- RORC (RAR related orphan receptor C): biochemical pActivity 4.75
